microRNA set: NONMMUG003772
Species: Mus musculus
Database: miEAA, NPInter mature

microRNAs (3):
- mmu-miR-139-5p
- mmu-miR-6395
- mmu-miR-328-3p
